Organism: Homo sapiens
Source: GenCC gene-disease validity submissions

Genes (1):
- SLC12A2 (solute carrier family 12 member 2): strong (autosomal recessive, Labcorp Genetics (formerly Invitae)) PMID:10369265 PMID:10831596; strong (autosomal recessive, PanelApp Australia) PMID:27900370 PMID:28135719; supportive (autosomal recessive, Orphanet) PMID:34797034

Disease: Kilquist syndrome
Identifier: MONDO:0033664
